protein tyrosine/threonine phosphatase activity
Arabidopsis thaliana, Gene Ontology annotations

Catalysis of the reactions: protein threonine phosphate + H2O = protein threonine + phosphate; and protein tyrosine phosphate + H2O = protein tyrosine + phosphate.

Identifier: GO:0008330
Parent terms: is a phosphoprotein phosphatase activity
Aspect: molecular function
Evidence codes: IBA biological aspect of ancestor

Genes annotated directly (2):
- DSPTP1 (dual specificity protein phosphatase 1): enables, IBA
- MKP2 (MAPK phosphatase 2): enables, IBA
